SRF-myogenin-E12 complex
Mus musculus, Gene Ontology annotations

A transcription factor complex that contains the serum response factor (SRF) and the basic helix-loop-helix proteins myogenin and E12, and is involved in activating transcription of muscle-specific genes.

Identifier: GO:0070514
Parent terms: is a RNA polymerase II transcription regulator complex
Aspect: cellular component
Evidence codes: IC inferred by curator

Genes annotated directly (1):
- Myocd (myocardin): part of, IC PMID:11439182
